Set: embryonic fibroblast
Species: Homo sapiens
Database: Harmonizome dataset TISSUES Text-mining Tissue Protein Expression Evidence Scores
Set type: tissue
Association: protein-tissue associations from automated text-mining of biomedical literature
Measurement: association by text-mining

Genes (1644):
KLF4, NANOG, ATG5, AKT1, MDM2, TP53, MTOR, H2AX, RELA, ATM, CDKN1A, TSC2, EIF2S1, PRKN, SRC, FN1, PTEN, ATG7, PARP1, KDM2B, KEAP1, H3-3B, H3-3A, NFKBIA, H3-7,
RAD51, FUT4, TAB1, RIPK1, ARRB1, CASP3, XBP1, PRKDC, CDK2, HSF1, ERN1, CCND1, RIGI, PPARG, APAF1, KMT5B, ARRB2, MAPK8, CDK4, EIF4EBP1, ALPG, ALPL, ALPP, ATF4, ZMIZ1,
CDKN2A, TGFB1, EIF2AK3, TNF, HRAS, TERT, HIF1A, TAF4, ATG3, PIN1, STAT3, OGG1, IKBKE, BUB1B, TRAF6, SMAD2, SIRT1, LDLR, JUN, ULK1, RAC3, CASP8, RAC1, IRF3, RNASEL,
MAVS, VCL, FADD, PSEN1, ADAM17, DDIT3, POU5F1, STAT1, IKBKB, IRF7, TSC1, LMNA, FGF2, ITGA11, STK11, BCL2L11, PRC1, FGF4, PIERCE1, CAPNS1, CUL1, ABI3BP, KMT5C, NUDT16, RHEB,
RPS6KA5, IFNA1, FANCD2, MAPK14, MFN2, ADAM10, HSPA4, SKP2, FBXO4, G3BP1, BECN1, WIPI1, RIPK3, JDP2, CCNB1, MAPK9, BRCA1, EFS, IFT172, CUL4A, WNT3A, TRAF5, MDM4, ADAM19, RB1CC1,
TBK1, EI24, SKP1, HDAC9, ISG15, ATF6, CDK1, SUV39H1, MFN1, DENND3, INS, PLK3, KDM6B, PARP2, MORF4, LIG4, MSH2, E2F3, PLK1, KMT2B, FYN, SQSTM1, IGF2R, IRS1, MRE11,
CDC42, IRF1, FNDC3B, FBXW8, ZMIZ2, XRCC2, H4C3, H4C2, H4C1, H4C6, H4C5, H4C4, H4C12, H4C11, H4C9, H4C8, RPS6KA3, H4C15, H4C14, FBXW7, H4C13, H4C16, LRP6, PTPMT1, DIABLO,
HIPK1, SUFU, NCOA6, FANCC, ICMT, REV3L, HDAC1, POU5F1B, PTPN2, DNMT1, CENPQ, PIAS2, VMA22, XRCC6, PLK4, CDC6, CALR, LTBR, VPS37C, CUL3, RBL1, MAP3K5, BMP4, CHEK1, ZHX2,
MAPKAPK3, BAX, NFE2L2, ANKMY2, SNX2, ATG9A, ATF3, EGFR, RECQL5, PAQR3, E2F6, MYD88, GCLC, RELB, ADPRS, TOP1MT, CLOCK, BUB1, AHR, NUPR1, TIAL1, RECQL4, GLI1, RAD51C, SOCS3,
WRN, MAP3K2, UBE2L6, IPMK, UBC, MTF2, COXFA4L2, ING1, RPS27A, DLK1, ANKRD26, MCM4, VDAC3, PML, DDB1, CTSL, MYT1L, CAPN1, RAD50, NEK7, CSK, ADAM9, MAP3K7, RBCK1, TDG,
TLR3, TRAF3, MYC, TNFRSF1A, CRIPTO, POLL, IRF9, AKT2, IGF1R, FUT8, PPM1A, SLF1, UBB, ZYX, HSF2, UBR3, MRPS27, PIWIL2, SIAH1, STAG1, HMGN1, FOXO1, DMAP1, RUNX2, HUS1,
FANCG, CNTLN, PLRG1, TBC1D20, PTPN11, SYNE3, NSMAF, KDM2A, GRB10, IKBKG, PIK3R4, TRAF2, XPC, RNF31, INPPL1, ATG12, DNMT3A, APH1A, GREM1, MYOD1, CAPN2, SHH, PLIN1, PXN, PCNA,
CRK, CDH1, SMAD7, IP6K1, TRADD, GAK, MTBP, ARID3B, SESN2, DICER1, TOPORS, IRF2, UACA, MAP1LC3B, SMO, ELOA, ATG2A, ULK2, FOS, EIF4EBP2, NOG, PATZ1, TERF1, HUWE1, SUZ12,
NPM1, PLEK, MAPK3, EDEM1, USP1, HDAC2, UNG, FANCA, RB1, IFT56, BNIP3, DCP2, UGGT1, DNMT3B, ZBTB7C, PINK1, RPLP1, GLRA1, PPIF, STAT2, MPZL1, RAD54B, UBA5, SAFB, CTSB,
MCM7, DVL1, CIAO3, BACH1, MCM2, RAB3GAP2, MTCH1, CDC20, SGO1, N4BP1, CACYBP, TNS1, EHD1, CCNA1, IRS2, NHERF1, TRIM13, PTGS2, TAB3, PTCH1, NOTCH1, ZMPSTE24, EZH2, IFT46, REL,
TASP1, MRPL37, CCNA2, ATAD5, RGPD3, MECOM, MED1, TSNAX, HDAC6, CDKN1B, E2F4, CUL9, SP2, FAM50A, NFATC2IP, RNF123, MRPL41, KAT2B, FGF1, UBR2, EIF2A, RASA1, AXIN1, KLF10, PDGFRB,
MAPKAPK5, CSNK1D, RICTOR, CITED2, LAMP1, TOP1, ODAD3, PTPN3, TLR4, SMAD4, ATOX1, DNAJB9, RPS6KB1, PLCG1, JAK2, GSK3B, MCM9, SHPRH, MCRS1, MKNK2, WWP2, EP300, SENP1, MMP9, FLOT1,
IL6, SIRT3, PAFAH2, ASXL1, FOXN3, AFG3L2, CEP55, DIO3, FKBP4, MAML1, TIAM1, SSRP1, PDAP1, PSEN2, ERCC1, TBC1D7, MLKL, CEBPD, SRF, ATG2B, UCHL3, TFPI, ZMYM5, FBLN5, INCA1,
LEMD3, HSPA9, DYNC2H1, KLHL12, MCPH1, CREBBP, SOD2, NSFL1C, LAPTM4A, HS6ST2, ATG16L1, INSR, SYT7, OPA1, VDAC2, MAPKAPK2, RMND5A, NXN, HMGA1, HSPA5, ROCK1, PCGF2, VPS26B, ACIN1, CUL7,
PRKAR1A, CDK6, MPG, BIRC5, IFIT2, BMAL1, HMOX1, CREB1, TUBB6, BAZ1A, AK6, PTPN12, CTTN, ZNF830, UIMC1, GJD4, TGFBR1, XIAP, UVRAG, RCE1, PHLDA1, SETDB1, MSH6, RMI2, CPAP,
EPM2A, PIK3R2, GLRX, TNFSF10, CENPU, CIRBP, TP53INP1, GLB1, MED24, MTMR14, COPS5, HDAC3, TXN, LOX, PRDM16, SNX1, FZR1, GADD45A, TGM2, CBX7, FEN1, AJUBA, MIIP, SLC20A1, GDF2,
TFEB, WNT10B, WWTR1, WIPI2, AIFM1, NES, MLH1, GFRA1, MARCHF5, MRFAP1, BRCA2, PDPK1, CIDEC, ROCK1P1, SPRY1, SIN3A, GLI2, VDAC1, CRYZ, MED31, HOXC12, MEN1, RNF144B, SRSF6, KLF3,
AIFM3, CAV1, CTSS, MINPP1, NGDN, RANBP2, MLF1, NQO1, KLF2, IGF1, TF, XPO7, KSR1, MED30, GTF2I, NFKBIB, BAG4, DMTN, ZNF215, PCYT2, WBP2NL, CRADD, VPS26A, CBX5, PER2,
PIWIL1, PSME3, CDC45, CSRP2, SH2D3A, CAMKK2, NLRX1, BIRC2, IRAK1, TRRAP, ADAM12, CD44, DHX58, PAQR6, DNM1L, HSPA1B, RBPJ, MCM3, AGO1, TCF15, CANX, IFI16, PRDX1, RBL2, ROCK2,
FOSL1, ANXA11, ACTG1, PSMB5, MEF2C, CTSD, ERCC6, RGS6, RAD54L2, RAB4A, FAM170A, GRB2, STRA8, VAV3, EIF4B, CDH2, FSCN1, SOX2, CDC25A, DENR, GATA4, USP44, DCUN1D1, SOX17, ELF4,
NEDD4, HTRA2, INSIG1, PRG1, DOCK1, IER3, BCL2, ALKBH2, ATIC, KDM8, HNF4A, ZBTB38, JAK1, ANP32E, DAAM1, XPA, TIA1, LAMP2, CDC25C, AXIN2, SQOR, MEX3C, GLI3, ACTB, ZBP1,
TPD52L2, HMGB1, EIF2AK4, DHCR24, CEP152, ZFYVE1, SCAF11, MMP2, LPP, EMD, PLK2, DVL2, PLEKHA2, COL5A2, MDC1, STIM1, CCNG1, STING1, CASP9, STX18, PNPLA2, GNAQ, PAG1, CFLAR, ERBB2,
FOXD3, EPHA2, DAZL, PTPN1, TOP2B, PEG3, ADCY2, KHDC3L, CDK9, NCK1, GMNN, SETD1B, BMP2, UQCRFS1, APLP2, XRCC4, TAGLN, CYP1B1, STIL, BUB3, MYB, WDR48, TRIM27, CCN2, BAZ1B,
ALYREF, NTHL1, CASP2, ATF2, PDGFB, PKIG, CASP7, SEL1L, DNAJC10, CEBPB, NXNL1, PPP1R15A, RAP2C, BCL2L1, RAD18, SRSF10, FH, NR3C1, SSX2B, CCN4, USP2, KLF15, TANK, PLSCR1, ANP32B,
LIPE, SMARCA5, TLR2, FOXM1, GRB14, ALB, GABPB1, BCL10, FASN, TRIM28, RMI1, ELAVL1, SMARCC1, PRMT1, BAG6, MLXIP, EIF4E, CCNE1, PTPRD, IGF2, ATMIN, SOCS1, NINL, PCBP2, E2F7,
NEDD1, RBM3, LPIN1, APP, DUSP4, APC, SOX9, CISD2, WASF2, NDEL1, PPP1R15B, SMS, FMN1, SMARCD1, TBX5, VHL, LIMK2, UBR4, MMP14, MX1, APBB1, EIF2AK2, SERPINE1, SIAH2, ID2,
ATG10, SNAI2, RAD9A, ACVR1, SMARCA4, ARHGEF3, MFSD8, STEAP2, CERK, EZR, PLEKHO1, HBEGF, ZFP36L1, TNK1, RPS6, TMC6, RANBP17, DGKI, CDKN1C, ESPL1, NSD3, MTA1, HINT2, CHEK2, MRC2,
CEP135, DAXX, BMF, FASLG, DDX5, TSG101, ERCC5, TRIM2, ALK, EIF2B5, TM7SF2, CC2D2A, DEDD, CDK20, UFM1, ARHGAP1, TRIP10, PLAAT4, MKNK1, VPS25, ISG20, BCAR1, FBN1, XPO4, PAXBP1,
GDNF, GJA1, GCN1, UTF1, STIM2, MSRB3, IFIT5, LMF1, XPO1, BID, GSTA4, IGSF11, GSTA2, NELFB, RRN3, RPL30, KLF5, RASSF3, MYOCD, SPIN1, IFIH1, BIRC3, ACVR1C, RRM2B, TAF7,
SEPTIN7, PSME4, THBS1, MMP3, MX2, BMPR1A, OXSR1, GCLM, RP9, POLB, ANG, PRRX2, PICALM, SLC31A1, RCHY1, STEAP1, SLC30A7, SH3GLB1, PEX13, FOXC2, INPP5D, SMPD1, LIMS2, ILK, LZTS2,
LAPTM5, TPM2, DDHD2, LRIG2, PDE4D, RNF168, VASP, TAPBP, SCN3B, STAM2, WASL, HIP1, BSCL2, IQGAP1, LIMS3, OMA1, FABP4, PNKP, E2F1, RAD51D, DHRS3, FANCM, LIG3, PSMC1, DCAF1,
MTHFS, DDB2, CCNO, NUAK2, BCCIP, GSTA3, OGT, PDGFRA, BTAF1, CYB5R4, CASZ1, MGAT3, CAMKK1, HOXC8, E2F8, RAPGEF1, LRIG3, MACROH2A2, CBX1, ITPA, SMN2, PIM3, LYAR, GSTA1, DAP3,
CYP1A1, CCL7, RNF139, RAB24, CTNNB1, SUCLA2, MSN, CDC25B, CAT, ING5, MEF2A, PRMT5, UCP1, ACSM3, EPCAM, EXO1, OPRPN, KIF13B, ALKBH3, STAG3, SLC36A4, CRKL, ITPKC, ESRRB, AHRR,
TFAP4, MED14, AKAP12, MAF, TP53BP2, STAT5B, ATG14, S1PR1, IL1A, SUV39H2, CARD10, EXT1, SC5D, CCND2, SH3PXD2A, CHFR, ELK1, PTK2, CABLES1, DKK1, TXN2, TMEM127, TBX3, LIG1, ST13,
EAF2, GPC2, CREB3, PACS2, PPM1D, GRN, GATA6, PLAAT1, VPS29, MED23, SMURF1, UBE2M, CD34, HGS, SUMO1, SIK1, ARNT, P4HA1, TNFRSF12A, LTBP1, GIT1, BAP1, TFAM, MAP3K3, KDM1B,
CIITA, P4HA2, CASP8AP2, MATN4, DNMT3L, CENPH, PLAU, TWIST2, MKRN1, VCAM1, MAP2, FUS, E2F5, ENOX2, TXNIP, AFP, MESP1, SERTAD1, EGF, COX6A1, TPCN2, IFT20, DCN, SEPTIN5, LEFTY2,
GDF11, ITGA2, SREBF2, SEPTIN8, PALLD, APOE, PSMC6, FES, GRP, KNG1, PLA2G1B, RAP2B, SAR1A, RAB1B, LPL, ODC1, ARF3, BGLAP, MCF2, KRAS, RHOB, COL1A2, ABL1, DHFR, NMB,
CBL, SPP1, CSF1R, IFITM1, CALM2, PLG, NGF, SP7, CALM1, CALM3, NRAS, IBSP, IL1B, LRRC8C, COL1A1, GRPR, RHOQ, CCND3, CFD, RAB10, MARCKS, MIXL1, FGFR2, GAS1, GNA15,
RALGDS, GNA11, PRKD1, SLC2A1, ESR1, TNFRSF11B, PTH, PPARA, UHRF1, SEBOX, RAP1A, PTHLH, POLR1E, EGR1, ARF1, NMBR, ASAP1, PAK1, CSF1, RET, ACP3, PITPNA, VDR, EPS8, SP1,
SCARB2, SREBF1, PTPA, NOC3L, PKN1, LGALS4, CCNT1, RETN, GHR, TRPC7, EWSR1, TEK, MARK2, RRAS2, RGS2, TMEM143, KRT3, ADRB3, SPARC, EDN1, STK17B, HDGF, MAP2K1, MAX, SOS1,
IL3, FGFR1, TFRC, CAVIN1, PTGDS, TNFSF11, MAP4K5, TYRO3, RAC2, SLC20A2, FGR, GPX1, PTPRN2, FOSB, ZFP36, STAT5A, CD22, MSX2, CRYAB, VAV1, ANXA5, PRP4K, TLK1, GOT2, LEP,
RALA, S100A6, TPM1, CLNS1A, GAPDH, MYOG, STK4, NFIC, JUND, GPX4, LRP5, BMP7, NPNT, PITPNB, ANK1, RASD1, GOLGA5, LRPAP1, SLC6A6, PRKD3, DLX5, ARHGAP35, ADM, S100A4, NFAT5,
ABCB1, ARHGAP32, PDE12, GAS2, EPS15, PTGS1, ECT2, RASGRP2, ARAF, MBTPS1, ZNF384, RRAS, RACK1, AEBP1, MET, HNRNPU, BMP3, PRDX5, BMP6, SAT2, TAC1, EIF3A, ETS1, RDX, SURF6,
TGM1, ABCA1, MAPK1, RBBP6, ITGB1, NFIX, ID1, HCK, CFTR, ARF6, PSMC5, HSP90AA1, GPX5, HMGB3, MMP13, OSM, CHKA, AXL, CSN1S1, GSN, MMP10, PTN, ETS2, NTRK1, ERBB3,
PTH1R, YY1, MBP, FLI1, PDGFA, MAP2K4, SPRY2, HGF, USP5, PEX19, LYN, MYO16, USF1, PBX1, LNPEP, RXRA, NFIB, KHDRBS1, PXT1, IARS1, ERBB4, MCRIP2, ETV4, NFIA, MGAM,
CAV2, GAS6, CCKBR, AKAP13, ABCG2, RBM22, DYRK1A, HIC1, PI3, NEXN, NFATC1, CENPV, NF1, CDH11, IVL, SMAD5, DUSP12, AOC2, TXLNG, PC, BMP1, LCK, SDC2, BTG2, DENND4A,
STRBP, DNAH8, IGHV3-30, PLAA, PHEX, M6PR, MSRA, ERVW-1, CASR, PIK3CB, NTRK3, CTSK, UBA1, GCAT, TUBA1A, TSPO, TIMP1, RAD17, IL2, GCNT1, SOST, RMDN1, CCDC25, FBXO30, CSNK2A1,
STX4, LGSN, B4GALT6, PVR, FRS2, TLK2, STARD4, EPHA8, ETF1, MAZ, EEF1A1, CAST, CAPN7, DKK2, NPS, JUNB, FOXP2, IGFBP3, NUDT16L1, NF2, ARHGDIA, TCF3, HMGA2, SCD, MYF6,
UCK1, UCKL1, CENPW, RNF185, PLCB1, DECR1, ARHGEF7, WAS, ADA, CCK, PTS, PRMT7, TOB1, FLNA, FGF7, LPO, EEF1A2, NGFR, DCUN1D5, EFCAB6, LGALS3, ANKRA2, SUCLG2, RPL32, STARD5,
MYBL2, RGL2, JAG1, EML1, TFG, PPP1R12A, CTNND2, AMFR, VEGFA, KANK3, PGF, TPR, HELLS, MAP3K12, KITLG, UCK2, G6PD, SDK1, ZBTB6, NTF3, MED8, EEF2, FGFBP1, VAV2, PLA2G4A,
SRSF1, DNAJC28, IGFBP6, RNASEH2A, WNT11, MFNG, STXBP3, CCN1, MMP1, SGK1, MEPE, NRIP1, ABCC3, DUSP8, SESN1, LPA, PDIA3, RAP1B, TNC, MMP11, ARHGEF1, CRY1, DDX19B, SUPT3H, NUCLEOLIN,
ALOX5, NTF4, OGN, FLT1, DCTN1, FGFR3, AZU1, RUFY1, KDSR, PPP1CA, ENPP2, PKM, THRA, ZNF423, H6PD, AP3S1, RGL4, PLD1, SHB, SERPINA4, KDR, SAXO6, CSDE1, RAP1GAP, CYTH3,
BRS3, DNM2, NELL1, POSTN, LEF1, SLC27A1, ADIG, CCDC6, TTL, CD81, EEF1A1P6, MITF, USP17L2, ETV1, ABI1, PTTG1, GLO1, IL4, MICALL2, GBA1, TICAM2, CSF2, BDNF, COXFA4, PSG5,
FGF8, LYRM1, SLC23A2, PAX3, EML4, ETV6, KRT12, VPS72, TYK2, TOB2, CD36, NKRF, ACBD5, TPD52, TACC3, YJU2, RAB40AL, CDC42EP5, APOA1, PACSIN2, GRAP2, PLA2G2A, DOK3, ACAP2, CDCA3,
CD4, B9D1, ARHGEF10L, KLF12, ACKR1, PPBP, TMEM108, SLC3A2, EIF3H, S100A13, HELZ, RGN, SCARB1, C19orf33, PLOD1, MST1, MYBL1, CRY2, GALNT12, CREG2, GCFC2, NAMPT, NTRK2, PMP22, C1orf35,
GSTP1, TNK2, GCNT2, SBNO1, TAF15, POLK, AFDN, GPRIN1, MOSPD1, FHOD1, FILIP1, SLC19A1, PLAG1, GIPR, ROS1, VAMP3, RIPK4, FBLL1, PLOD3, AOC3, GAST, EIF3E, PDE3B, C5AR2, MYH11,
USP4, SERTAD2, FGF21, CLCN3, MAPT, PLOD2, FGF5, NFYB, KANK4, RPS6KA1, GCNT4, GPI, CRTC2, UCP2, GADD45B, PLCL1, S100B, SORBS1, AKT3, CCL2, NFYA, SNRNP200, ACTR3, BGN, RARA,
RGS12, ANXA8L1, NCK2, PDCD4, MDK, SH2D1B, TLCD3A, NPPC, ARHGEF2, PTPRH, SALL1, GGPS1, CGB7, PABPC1, ATP5PB, HNRNPK, ADIRF, VAMP2, TYR, PLGRKT, LDLRAD4, CGB5, NRF1, YWHAB, CDA,
HLF, RELCH, UBAP2L, PF4, SH3BP5, SERPINB6, GTF2B, FGF18, SGPL1, HSD11B1, LRRC1, EIF4G1, FURIN, BMX, SCD5, MYF5, NPR2, CGB3, CGB8, TCEA1, ELOVL3, MOSPD2, MGP, TBC1D4, AHNAK,
TPI1, HEBP2, POLE4, ZNF689, NUDC, DOK1, ADD1, AKAP9, ACACA, TFE3, SSNA1, YJU2B, GFI1, HSPA8, H1-6, COL18A1, VILL, TFAP2A, TEN1, ZNHIT1, FKBP1A, HNRNPA1, NUTF2, TJAP1, MAP4,
ACSL1, BOP1, SMAD9, SPRYD3, CENPT, GDI1, PLD2, DHX36, SMYD3, FGF23, ETNK1, SRPRA, DGAT1, MAP3K11, EMP2, STXBP4, SNAP23, AURKB, SDC1
